# GOMF_ADENYL_NUCLEOTIDE_BINDING

Organism: Homo sapiens
Source: MSigDB 2026.2.Hs, GO molecular function

adenyl nucleotide binding

Members (1296):
AAK1 AARS1 AARS2 AARSD1 ABCA1 ABCA10 ABCA12 ABCA13 ABCA2 ABCA3 ABCA4 ABCA5 ABCA6 ABCA7 ABCA8 ABCA9 ABCB1 ABCB10 ABCB11 ABCB4 ABCB5 ABCB6 ABCB7 ABCB8 ABCB9
ABCC1 ABCC10 ABCC11 ABCC12 ABCC2 ABCC3 ABCC4 ABCC5 ABCC6 ABCC8 ABCC9 ABCD1 ABCD2 ABCD3 ABCD4 ABCE1 ABCF1 ABCF2 ABCF3 ABCG1 ABCG2 ABCG4 ABCG5 ABCG8 ABL1
ABL2 ACACA ACACB ACLY ACOT12 ACSS1 ACSS2 ACTA1 ACTC1 ACVR1 ACVR1B ACVR1C ACVR2A ACVR2B ACVRL1 ADH4 AFG1L AFG2A AFG2B AFG3L2 AGAP2 AIFM1 AK1 AK2 AK3
AK4 AK5 AK6 AK7 AK8 AK9 AKR7A3 AKT1 AKT2 AKT3 ALDH18A1 ALDH1A1 ALDH1A3 ALDH1B1 ALDH2 ALDH9A1 ALK ALPK1 ALPK2 ALPK3 AMHR2 ANKK1 AOX1 APAF1 APRT
ARAF ASCC3 ASPDH ASS1 ATAD1 ATAD2 ATAD2B ATAD3A ATAD3B ATAD3C ATAD5 ATP10A ATP10B ATP10D ATP11A ATP11B ATP11C ATP12A ATP13A1 ATP13A2 ATP13A3 ATP13A4 ATP13A5 ATP1A1 ATP1A2
ATP1A3 ATP1A4 ATP2A1 ATP2A2 ATP2A3 ATP2B1 ATP2B2 ATP2B3 ATP2B4 ATP2C1 ATP2C2 ATP4A ATP5F1A ATP5F1B ATP5F1D ATP6V1A ATP6V1B1 ATP6V1B2 ATP7A ATP7B ATP8A1 ATP8A2 ATP8B1 ATP8B2 ATP8B3
ATP8B4 ATP9A ATP9B ATRX AURKA AURKB AURKC AXL BBS10 BBS12 BCKDK BCS1L BDH2 BLK BLM BMP2K BMPR1A BMPR1B BMPR2 BMX BRAF BRIP1 BRSK1 BRSK2 BTAF1
BTK BUB1 C8orf44-SGK3 CAD CAMK1 CAMK1D CAMK1G CAMK2A CAMK2B CAMK2D CAMK2G CAMK4 CAMKK1 CAMKK2 CAMKV CAPRIN1 CARNS1 CARS1 CARS2 CASK CAT CBR3 CBR4 CCT2 CCT3
CCT4 CCT5 CCT6A CCT6B CCT7 CCT8 CCT8L1P CCT8L2 CDC123 CDC42BPA CDC42BPB CDC42BPG CDC7 CDK1 CDK10 CDK11A CDK11B CDK12 CDK13 CDK14 CDK15 CDK16 CDK17 CDK18 CDK19
CDK2 CDK20 CDK3 CDK4 CDK5 CDK6 CDK7 CDK8 CDK9 CDKL1 CDKL2 CDKL3 CDKL4 CDKL5 CENPE CFAP45 CFTR CHD1 CHD1L CHD2 CHD3 CHD4 CHD5 CHD6 CHD7
CHD8 CHD9 CHEK1 CHEK2 CHORDC1 CHST12 CHST15 CHTF18 CHUK CIITA CILK1 CIT CLK1 CLK2 CLK3 CLK4 CLP1 CLPB CLPX CMPK1 CNBD2 CNGA1 CNGB1 CNNM2 COASY
COQ8A CPS1 CRYL1 CRYM CRYZ CSF1R CSK CSNK1A1 CSNK1A1L CSNK1D CSNK1E CSNK1G1 CSNK1G2 CSNK1G3 CSNK2A1 CSNK2A2 CSNK2A3 CTBP1 CTBP2 CYBB DALRD3 DAPK1 DAPK2 DAPK3 DARS1
DARS2 DCAKD DCK DCLK1 DCLK2 DCLK3 DDR1 DDR2 DDX1 DDX10 DDX11 DDX11L8 DDX12P DDX17 DDX18 DDX19A DDX19B DDX20 DDX21 DDX23 DDX24 DDX25 DDX27 DDX28 DDX31
DDX39A DDX39B DDX3X DDX3Y DDX4 DDX41 DDX42 DDX43 DDX46 DDX47 DDX49 DDX5 DDX50 DDX51 DDX52 DDX53 DDX54 DDX55 DDX56 DDX59 DDX6 DDX60 DDX60L DECR1 DGKZ
DGUOK DHCR7 DHFR DHFR2 DHFRP1 DHX15 DHX16 DHX29 DHX30 DHX33 DHX34 DHX36 DHX37 DHX38 DHX40 DHX57 DHX58 DHX8 DHX9 DICER1 DMC1 DMPK DNAH1 DNAH10 DNAH11
DNAH12 DNAH14 DNAH17 DNAH2 DNAH3 DNAH5 DNAH6 DNAH7 DNAH8 DNAH9 DNAJA1 DNAJA2 DNAJA3 DNAJA4 DNHD1 DPYD DRC11 DRC11L DSTYK DTYMK DUOX1 DUS2 DYNC1H1 DYNC2H1 DYRK1A
DYRK1B DYRK2 DYRK3 DYRK4 EARS2 EEF2K EGFR EHHADH EIF2AK1 EIF2AK2 EIF2AK3 EIF2AK4 EIF2B2 EIF4A1 EIF4A2 EIF4A3 EIF4G1 ENPP1 EP400 EPB42 EPHA1 EPHA10 EPHA2 EPHA3 EPHA4
EPHA5 EPHA6 EPHA7 EPHA8 EPHB1 EPHB2 EPHB3 EPHB4 EPHB6 EPRS1 ERBB2 ERBB3 ERBB4 ERCC2 ERCC3 ERCC6 ERCC6L ERCC6L2 ERN1 ERN2 FANCM FARS2 FARSA FARSB FBH1
FBP1 FCSK FER FES FGFR1 FGFR2 FGFR3 FGFR4 FGR FICD FIGN FIGNL1 FIGNL2 FKBP4 FLT1 FLT3 FLT4 FMO1 FMO2 FMO3 FMO4 FMO5 FPGS FRK FYN
G6PD GAK GAL3ST3 GAL3ST4 GALK1 GALK2 GAPDH GAPDHS GARS1 GART GCK GCLC GET3 GLUD1 GLUD2 GLYR1 GMDS GMPS GPD1 GPD1L GRHPR GRK1 GRK2 GRK3 GRK4
GRK5 GRK6 GRK7 GSK3A GSK3B GSR GSS GUCY2C GUCY2D GUCY2F GUK1 H6PD HACL1 HADH HADHA HARS1 HARS2 HASPIN HCK HCN1 HELLS HELQ HELZ HFM1 HIBADH
HIPK1 HIPK2 HIPK3 HIPK4 HK1 HK2 HK3 HKDC1 HLTF HMGCR HNRNPU HPGD HS3ST5 HSD11B1 HSD11B2 HSD17B1 HSD17B8 HSP90AA1 HSP90AA2P HSP90AA4P HSP90AA5P HSP90AB1 HSP90AB2P HSP90AB3P HSP90AB4P
HSP90B1 HSP90B2P HSPA13 HSPA14 HSPA1A HSPA1B HSPA1L HSPA2 HSPA4 HSPA4L HSPA5 HSPA6 HSPA7 HSPA8 HSPA9 HSPD1 HSPE1 HSPH1 HUNK HYOU1 IARS1 IARS2 IDE IDH1 IDH2
IDH3A IDH3B IDH3G IFIH1 IGF1R IGHMBP2 IKBKB IKBKE ILK INO80 INSR INSRR IPPK IRAK1 IRAK2 IRAK3 IRAK4 ITK ITM2B ITM2C ITPK1 ITPR3 JAK1 JAK2 JAK3
KALRN KARS1 KATNA1 KATNAL1 KATNAL2 KCNAB1 KCNJ1 KCNJ11 KCNJ8 KDR KDSR KHK KIF11 KIF12 KIF13A KIF13B KIF14 KIF15 KIF16B KIF17 KIF18A KIF18B KIF19 KIF1A KIF1B
KIF1C KIF20A KIF20B KIF21A KIF21B KIF22 KIF23 KIF24 KIF25 KIF26A KIF26B KIF27 KIF28P KIF2A KIF2B KIF2C KIF3A KIF3B KIF3C KIF4A KIF4B KIF5A KIF5B KIF5C KIF6
KIF7 KIF9 KIFC1 KIFC2 KIFC3 KIT KSR1 KSR2 LANCL2 LARS1 LARS2 LATS1 LATS2 LBR LCK LDHB LIG1 LIG3 LIG4 LIMK1 LIMK2 LMTK1 LMTK2 LMTK3 LONP1
LONP2 LRRK1 LRRK2 LTK LYN MAK MAP2K1 MAP2K2 MAP2K3 MAP2K4 MAP2K5 MAP2K6 MAP2K7 MAP3K1 MAP3K10 MAP3K11 MAP3K12 MAP3K13 MAP3K14 MAP3K15 MAP3K19 MAP3K2 MAP3K20 MAP3K21 MAP3K3
MAP3K4 MAP3K5 MAP3K6 MAP3K7 MAP3K8 MAP3K9 MAP4K1 MAP4K2 MAP4K3 MAP4K4 MAP4K5 MAPK1 MAPK10 MAPK11 MAPK12 MAPK13 MAPK14 MAPK15 MAPK3 MAPK4 MAPK6 MAPK7 MAPK8 MAPK9 MAPKAPK2
MAPKAPK3 MAPKAPK5 MARK1 MARK2 MARK3 MARK4 MARS1 MARS2 MAST1 MAST2 MAST3 MAST4 MASTL MAT1A MAT2A MATK MCCC1 MCM2 MCM3 MCM4 MCM5 MCM6 MCM7 MCM8 MCM9
MCMDC2 MDN1 ME1 ME2 ME3 MELK MERTK MET MIEF1 MINK1 MKKS MKNK1 MKNK2 MLH1 MLH3 MLKL MOK MORC2 MOS MOV10L1 MPPED2 MSH2 MSH3 MSH4 MSH5
MSH6 MST1R MTHFD1 MTHFD1L MTHFS MTPAP MTREX MTRR MUSK MVK MYH1 MYH10 MYH11 MYH13 MYH14 MYH15 MYH2 MYH3 MYH4 MYH6 MYH7 MYH7B MYH8 MYH9 MYLK
MYLK2 MYLK3 MYLK4 MYO10 MYO15A MYO16 MYO18A MYO18B MYO19 MYO1A MYO1B MYO1C MYO1D MYO1E MYO1F MYO1G MYO1H MYO3A MYO3B MYO5A MYO5B MYO5C MYO6 MYO7A MYO7B
MYO9A MYO9B N4BP2 NADSYN1 NAIP NARS1 NARS2 NAT10 NAV3 NDOR1 NDUFA13 NDUFS2 NDUFV1 NEK1 NEK10 NEK11 NEK2 NEK3 NEK4 NEK5 NEK6 NEK7 NEK8 NEK9 NIM1K
NLK NLRC4 NLRP1 NLRP3 NME1 NME3 NME7 NNT NOD2 NOL9 NOS1 NOS2 NOS3 NOX1 NOX5 NPR1 NPR2 NRBP1 NRBP2 NRK NSF NT5C2 NTRK1 NTRK2 NTRK3
NUAK1 NUAK2 NUBP1 NUBP2 NUBPL NUDT6 NVL OAS1 OAS2 OAS3 OBSCN OLA1 ORC1 OXSR1 P2RX1 P2RX2 P2RX3 P2RX4 P2RX5 P2RX6 P2RX7 P2RY1 PAK1 PAK2 PAK3
PAK4 PAK5 PAK6 PAN3 PANK1 PANK2 PANK3 PANK4 PAPOLA PAPSS1 PAPSS2 PARP1 PARP14 PARP15 PARS2 PASK PBK PC PCCA PDE10A PDE2A PDE4A PDE4B PDE4D PDGFRA
PDGFRB PDIK1L PDK2 PDK3 PDK4 PDPK1 PDXK PEX1 PEX6 PFKFB1 PFKFB2 PFKFB3 PFKFB4 PFKL PFKM PFKP PGD PGK1 PGK2 PHGDH PHKG1 PHKG2 PI4K2A PIF1 PIK3R4
PIKFYVE PIM1 PIM2 PIM3 PINK1 PIP4K2B PKDCC PKMYT1 PKN1 PKN2 PKN3 PLK1 PLK2 PLK3 PLK4 PLK5 PMS1 PMS2 PMVK PNCK PNKP PNPLA8 POLQ POMK POPDC1
POPDC2 POPDC3 POR PPIP5K1 PPIP5K2 PPP5C PRKAA1 PRKAA2 PRKACA PRKACB PRKACG PRKAG1 PRKAG2 PRKAG3 PRKAR1A PRKAR1B PRKAR2A PRKAR2B PRKCA PRKCB PRKCD PRKCE PRKCG PRKCH PRKCI
PRKCQ PRKCZ PRKD1 PRKD2 PRKD3 PRKG1 PRKG2 PRKX PRP4K PRPS1 PRPS1L1 PRPS2 PSKH1 PSKH2 PSMC1 PSMC2 PSMC3 PSMC4 PSMC5 PSMC6 PTK2 PTK2B PTK6 PTPA PYGL
QARS1 QDPR RAD51 RAD51B RAD51C RAD51D RAD54B RAD54L RAD54L2 RAF1 RAPGEF2 RAPGEF3 RAPGEF4 RARS1 RARS2 RBKS RECQL RECQL4 RECQL5 RET RFC1 RFC2 RFC4 RFC5 RHOBTB3
RICTOR RIGI RIMKLA RIMKLB RIOK1 RIOK2 RIOK3 RIPK1 RIPK2 RIPK3 RIPK4 RNASEL RNGTT RNLS ROCK1 ROCK2 ROR2 ROS1 RPS6KA1 RPS6KA2 RPS6KA3 RPS6KA4 RPS6KA5 RPS6KA6 RPS6KB1
RPS6KB2 RPS6KC1 RPS6KL1 RRM1 RSKR RTEL1 RUNX1 RUNX2 RUNX3 RUVBL1 RUVBL2 RYR1 SARS1 SARS2 SBK1 SBK2 SBK3 SCYL1 SCYL2 SCYL3 SEPHS1 SEPHS2 SGK1 SGK2 SGK3
SHPRH SIK1 SIK2 SIK3 SIRT1 SIRT2 SIRT3 SIRT4 SIRT5 SIRT6 SIRT7 SKIC2 SLC12A4 SLC19A1 SLC22A4 SLC22A5 SLK SMARCA1 SMARCA2 SMARCA4 SMARCA5 SMARCAD1 SMARCAL1 SMC1A SMC1B
SMC2 SMC3 SMC4 SMCHD1 SNRK SNRNP200 SORD SPAST SPEG SPG7 SPHK1 SPO11 SPR SRC SRCAP SRD5A1 SRMS SRPK1 SRPK2 SRPK3 SRR STARD9 STING1 STK10 STK11
STK16 STK17A STK17B STK24 STK25 STK26 STK3 STK31 STK32A STK32B STK32C STK33 STK35 STK36 STK38 STK38L STK39 STK4 STK40 STKLD1 STRADA STRADB STYK1 SUCLA2 SUCLG2
SULT1A1 SULT1C3 SULT2A1 SUPV3L1 SWAP70 SYK SYN1 SYN2 SYN3 TAOK1 TAOK2 TAOK3 TAP1 TAP2 TARS1 TARS2 TARS3 TBCK TBK1 TCP1 TDG TDRD12 TDRD9 TEC TEK
TESK1 TESK2 TEX14 TGFBR1 TGFBR2 THG1L TIE1 TK1 TK2 TKFC TLK1 TLK2 TM7SF2 TNIK TNK1 TNK2 TNNI3K TOP1 TOP2A TOP2B TOR1A TOR1B TOR2A TOR3A TOR4A
TP53RK TPK1 TRAP1 TREX1 TRIB3 TRIO TRIP13 TRIT1 TRNT1 TRPM4 TRPM6 TRPM7 TRPV1 TSSK1B TSSK2 TSSK3 TSSK4 TSSK6 TTBK1 TTBK2 TTF2 TTK TTN TWF1 TWF2
TWNK TXK TYK2 TYRO3 UBA2 UBE4B UCK1 UCK2 UCKL1 UGDH UHMK1 ULK1 ULK2 ULK3 ULK4 UPF1 UST UXS1 VARS1 VARS2 VCP VPS4A VPS4B VRK1 VRK2
VRK3 VWA8 WARS1 WARS2 WEE1 WEE2 WNK1 WNK2 WNK3 WNK4 WRN WRNIP1 XRCC2 XRCC3 YARS1 YARS2 YES1 YME1L1 YTHDC2 ZAP70 ZRANB3

Exact source: GO:0030554
